# EMP47

Organism: Saccharomyces cerevisiae
Source: YeastEnrichr library PPI Hubs BioGRID 2018
Set type: interaction partners of the named gene

Genes (55):
- ANP1 (Anp1p)
- ARF1 (Arf family GTPase ARF1)
- ATG23 (Atg23p)
- ATG27 (Atg27p)
- ATG8 (ubiquitin-like protein ATG8)
- ATG9 (autophagy protein ATG9)
- BFR1 (Bfr1p)
- COP1 (coatomer subunit alpha)
- COT1 (metal cation transporter COT1)
- DED1 (DEAD-box ATP-dependent RNA helicase DED1)
- DHH1 (DExD/H-box ATP-dependent RNA helicase DHH1)
- ELO2 (fatty acid elongase ELO2)
- ELO3 (fatty acid elongase ELO3)
- EMP46 (Emp46p)
- EMP47 (Emp47p)
- ERP1 (Erp1p)
- ERV25 (Erv25p)
- ERV29 (protein ERV29)
- ERV41 (Erv41p)
- FTH1 (Fth1p)
- GLO3 (ADP-ribosylation factor GTPase-activating protein)
- GRX6 (glutathione-disulfide reductase GRX6)
- HSP104 (chaperone ATPase HSP104)
- IFA38 (ketoreductase)
- ILS1 (isoleucine--tRNA ligase ILS1)
- KSS1 (mitogen-activated serine/threonine-protein kinase KSS1)
- MDM10 (Mdm10p)
- NAB2 (mRNA-binding protein NAB2)
- PUF2 (Puf2p)
- RBD2 (putative rhomboid protease RBD2)
- RET2 (coatomer subunit delta)
- SEC13 (GTPase-activating protein SEC13)
- SEC21 (coatomer subunit gamma)
- SEC22 (SNAP receptor SEC22)
- SEC23 (GTPase-activating protein SEC23)
- SEC24 (COPII subunit SEC24)
- SED5 (t-SNARE syntaxin)
- SFT2 (Sft2p)
- SRP102 (Signal recognition particle receptor subunit beta)
- SSA1 (Hsp70 family ATPase SSA1)
- SSA2 (Hsp70 family chaperone SSA2)
- SSC1 (Hsp70 family ATPase SSC1)
- SSP120 (nucleobindin SSP120)
- TDH3 (glyceraldehyde-3-phosphate dehydrogenase (phosphorylating) TDH3)
- UBC
- VAM7 (Vam7p)
- VPS15 (ubiquitin-binding serine/threonine protein kinase VPS15)
- VPS30 (beclin 1)
- VPS34 (phosphatidylinositol 3-kinase VPS34)
- VPS68 (Vps68p)
- VVS1 (Vvs1p)
- YET1 (Yet1p)
- YOS9 (Yos9p)
- YPC1 (phytoceramidase)
- YPR003C (uncharacterized protein)
